Organism: Pseudomonas aeruginosa PAO1
Source: Gene Ontology annotations
Aspect: biological process
Evidence codes: IEA electronic annotation

Genes annotated directly (1):
- PA4936: involved in, IEA

GO term: rRNA 2'-O-methylation
The addition of a methyl group to the 2'-oxygen atom of a nucleotide residue in an rRNA molecule during ribosome biogenesis.
Identifier: GO:0000451
Parent terms: is a rRNA methylation
